Schaffer collateral - CA1 synapse
Canis lupus familiaris, Gene Ontology annotations

A synapse between the Schaffer collateral axon of a CA3 pyramidal cell and a CA1 pyramidal cell.

Identifier: GO:0098685
Parent terms: is a synapse
Aspect: cellular component
Evidence codes: IEA electronic annotation

Genes annotated directly: is active in, IEA (44):
ARHGDIA, ATG5, BCR, BSN, CACNG2, CACNG3, CADM1, CAMK2A, CASK, CDH11, CHRM1, CTNNB1, DCC, DPYSL2, DVL1, EPHA4, FBXL20, GRM1, HIP1, INA, IQSEC2, ITGB1, LRRC4C, MYO9A, NEFL,
NOTCH1, NTNG2, PLAT, PLPPR4, PRKAR1B, PRSS12, PTPRS, RAP2A, RHOB, SHANK1, SLC1A1, SLC9A6, SNX27, STX4, SYN1, SYN2, SYNGR1, SYNPO, WNT5A
